HS578T
Homo sapiens, Harmonizome dataset CCLE Cell Line Gene CNV Profiles

Set type: cell line
Association: gene-cell line associations by copy number variation of gene across cell lines
Measurement: copy number variation by microarray

High copy number (362):
HLA-DQB1, MIR222, MIR221, SERHL, SIGLEC14, DDX53, CBLL2, YY2, RRP7A, SCARNA23, PTCHD1, PHEX-AS1, SMPX, KLHL34, LOC100288814, MBTPS2, ARX, POLA1, PCYT1B, PHEX, CNKSR2, SHROOM2, FAM9A, HCCS, RASA3,
CLCN4, FAM9B, SUPT20HL1, ZFX-AS1, EIF2S3, PDK3, PRDX4, SMS, GPR143, VCX2, MIR651, AMELX, LINC01203, GLRA2, ZFX, SUPT20HL2, CXorf58, KLHL15, ACOT9, MIR548AJ2, MIR4767, ANOS1, VCX3B, MSL3, ATXN3L,
TLR7, FAM9C, TMSB4X, EGFL6, GEMIN8, MOSPD2, FANCB, TBL1X, APOO, WWC3, GS1-600G8.3, PRPS2, TLR8-AS1, TLR8, TCEANC, PIGA, ASB11, VEGFD, ASB9, BEND2, VCX, SAT1, SCARNA9L, EIF1AX, RPS6KA3,
SCML1, RAI2, RAB9A, OFD1, TRAPPC2, AP1S2, ZRSR2, CA5B, INE2, CLTRN, BMX, MIR23C, MAP7D2, LOC729609, BCLAF3, PUDP, PNPLA4, MID1, GPM6B, GRPR, ACE2, RS1, SCML2, CDKL5, SH3KBP1,
STS, VCX3A, NLGN4X, MIR4770, PDHA1, MIR4768, CA5BP1, REPS2, ADGRG2, PHKA2, PHKA2-AS1, MAP3K15, PPEF1, NHS, YWHAH, ARHGAP6, YWHAH-AS1, RFPL2, SLC5A4, RBBP7, MIR548AX, S100G, LOC389906, FAM238C, AP1B1P1,
FBXO7, SLC5A1, TIMP3, DRG1, EIF4ENIF1, TXLNG, RFPL3, RFPL3S, RTCB, LOC339666, BPIFC, FRMPD4, CTPS2, MIR3909, TOM1, HMGXB4, HMOX1, PATZ1, PIK3IP1, SHISAL1, MTFR1, FOXRED2, TXN2, ARMC1, BHLHE22,
LOC401463, LINC00251, LINC00207, PISD, NUP50-DT, LINC01289, RTL6, RASD2, APOL5, MB, EIF3D, SAMM50, LINC00229, PNPLA3, RABL2B, PNPLA5, ARSL, PARVG, PDE7A, SNHG6, COPS5, SNORD87, MCMDC2, TCF24, PTTG3P,
PPP1R42, PRR14L, CYP7B1, PREX2, CRH, LINC00967, SFI1, LINC01299, MPPED1, NUP50, EFCAB6, MIR1249, KIAA0930, DEPDC5, EFCAB6-AS1, SULT4A1, APOL6, RNF185, SLC35E4, CACNG2, MIR3200, DUSP18, TCN2, SEC14L6, PES1,
GAL3ST1, MIR3928, MCAT, BIK, MIR4764, ARSD, ARSH, RRS1, PIR, PIR-FIGF, RRS1-DT, ADHFE1, PARVB, ISX, DNAJC5B, MIR124-2HG, MIR124-2, LOC286189, SSTR3, C1QTNF6, IL2RB, TMPRSS6, LINC01546, MXRA5, PLA2G3,
INPP5J, NKAIN3, GGH, TTPA, TRIM55, SYAP1, SMTN, NIPSNAP1, PHF21B, CABP7, SGSM3, APOL2, MCM5, APOL3, UQCR10, TTLL12, PRKX, RAC2, PACSIN2, MIR3199-2, MIR3199-1, PITPNB, TTC28-AS1, LARGE-AS1, TTLL1,
IFT27, PVALB, ARSF, VCPIP1, C8orf44, VXN, SGK3, SDC4P, SEC14L4, SEC14L3, C8orf44-SGK3, MYBL1, RFPL1S, RFPL1, TSPO, SYN3, SELENOM, TUG1, NCF4, CSF2RB, UPK3A, PTCHD1-AS, RNF215, SEC14L2, MTFP1,
THOC5, CSPP1, LOC100505718, APOL4, ZMAT5, MIR548H4, MORC2-AS1, XBP1, ARFGAP3, APOL1, LINC00898, LIMK2, ATP5MGL, RPL23AP82, MN1, SIRAL2, LL22NC01-81G9.3, CIMIP4, MPST, TST, KCTD17, GYG2, MIOX, ADM2, SBF1,
NOL12, LMF2, NCAPH2, ARSA, YTHDF3, MORC2, SCUBE1, CCDC157, KIAA1656, ASCC2, KIR3DL1, LOC284933, PPP6R2, ARFGEF1, SMC1B, RIBC2, NF2, SACK1F, PRDM14, RNU12, LOC100130899, CYB5R3, SLCO5A1, C8orf34, ZNRF3-AS1,
PHETA2, NAGA, A4GALT, DENND6B, LGALS1, MIR4762, CYTH4, FBLN1, ELFN2, SCO2, CDPF1, ACR, CDC42EP1, LGALS2, MIR4470, MYH9, SH3BP1, PDXP, RBFOX2, HDAC10, PLXNB2, MAPK11, MAPK12, MIR33A, ATXN10,
GAS2L1, MIR3201, CHKB-CPT1B, CPT1B, ADSL, MIR659, MIR658, ANKRD54, GALR3, CCDC117, OSBP2, HSCB

Low copy number (49):
- HAUS7 (HAUS augmin like complex subunit 7)
- CIT (citron rho-interacting serine/threonine kinase)
- FILIP1 (filamin A interacting protein 1)
- BSND (barttin CLCNK type accessory subunit beta)
- MTRNR2L1 (MT-RNR2 like 1 (pseudogene))
- FAM27E5 (family with sequence similarity E5)
- FLJ36000 (uncharacterized FLJ36000)
- SLC8A3 (solute carrier family 8 member A3)
- RASGEF1A (RasGEF domain family member 1A)
- FGF13 (fibroblast growth factor 13)
- LRRC37A2 (leucine rich repeat containing 37 member A2)
- HNRNPD (heterogeneous nuclear ribonucleoprotein D)
- PLCXD3 (phosphatidylinositol specific phospholipase C X domain containing 3)
- LRRC37A (leucine rich repeat containing 37A)
- LOC100294145
- CBR3-AS1 (CBR3 antisense RNA 1)
- PITPNA (phosphatidylinositol transfer protein alpha)
- ARL17B (ARF like GTPase 17B)
- FAM90A2P (family with sequence similarity 90 member A2, pseudogene)
- BCL2L14 (BCL2 like 14)
- LINC00486 (long independently transcribed non-coding RNA 486)
- MIPOL1 (mirror-image polydactyly 1)
- POMZP3 (POM121 and ZP3 fusion)
- LOC100133091
- RBFOX3 (RNA binding fox-1 homolog 3)
- SHLD2P1 (shieldin complex subunit 2 pseudogene 1)
- RAB20 (RAB20, member RAS oncogene family)
- TYW1 (tRNA-yW synthesizing protein 1 homolog)
- GALNT15 (polypeptide N-acetylgalactosaminyltransferase 15)
- GLIDR (glioblastoma down-regulated RNA)
- NELL1 (neural EGFL like 1)
- GRIK2 (glutamate ionotropic receptor kainate type subunit 2)
- FAM171B (family with sequence similarity 171 member B)
- TRIM16 (tripartite motif containing 16)
- ITGAV (integrin subunit alpha V)
- LOC100190986 (uncharacterized LOC100190986)
- NPIPB3 (nuclear pore complex interacting protein family member B3)
- ERC1 (ELKS/RAB6-interacting/CAST family member 1)
- SLC7A5P2 (solute carrier family 7 member 5 pseudogene 2)
- SMG1P3 (SMG1 pseudogene 3)
- ASTN2 (astrotactin 2)
- NBPF10 (NBPF member 10)
- TBC1D3B (TBC1 domain family member 3B)
- NXN (nucleoredoxin)
- NOTCH2NLA (notch 2 N-terminal like A)
- ACOT11 (acyl-CoA thioesterase 11)
- PDIA3P1 (protein disulfide isomerase family A member 3 pseudogene 1)
- PRKAB2 (protein kinase AMP-activated non-catalytic subunit beta 2)
- HYDIN2 (HYDIN axonemal central pair apparatus protein 2 (pseudogene))
